Organism: Arabidopsis thaliana
Source: Gene Ontology annotations
Aspect: biological process
Evidence codes: IBA biological aspect of ancestor

Genes annotated directly (3):
- ATERDJ2A (DnaJ / Sec63 Brl domains-containing protein): involved in, IBA
- ATERDJ2B (DnaJ / Sec63 Brl domains-containing protein): involved in, IBA
- TPR8 (Tetratricopeptide repeat (TPR)-like superfamily protein): involved in, IBA

Further genes annotated to more specific terms (10):
AT1G78720, AT2G34250, AT3G20920, AT3G48570, AT3G60540, AT4G24920, AT5G50460, AT5G60460, SEC61 BETA, XYLT

GO term: post-translational protein targeting to endoplasmic reticulum membrane
The targeting of proteins to a membrane that occurs after their translation. Some secretory proteins exhibit posttranslational transport into the endoplasmic reticulum (ER) lumen: they are synthesized in their entirety on free cytosolic ribosomes and then released into the cytosol, where they are bound by chaperones which keep them in an unfolded state, and subsequently are translocated across the ER membrane.
Identifier: GO:0006620
Synonyms: posttranslational endoplasmic reticulum membrane targeting; posttranslational endoplasmic reticulum protein-membrane targeting; posttranslational protein endoplasmic reticulum membrane targeting; posttranslational protein targeting to endoplasmic reticulum membrane; posttranslational protein targeting to ER membrane; SRP-independent endoplasmic reticulum protein-membrane targeting
Parent terms: is a protein targeting to membrane; is a protein targeting to ER
Child terms with annotated genes: post-translational protein targeting to membrane, translocation (10)
